# GO0002666 positive regulation of t cell tolerance induction

Organism: Homo sapiens
Source: miEAA, miRWalk GO mature

microRNAs (18):
- hsa-miR-130b-3p
- hsa-miR-148a-3p
- hsa-miR-148b-3p
- hsa-miR-152-3p
- hsa-miR-17-5p
- hsa-miR-18a-5p
- hsa-miR-19a-3p
- hsa-miR-19b-3p
- hsa-miR-204-5p
- hsa-miR-20a-5p
- hsa-miR-21-5p
- hsa-miR-26a-5p
- hsa-miR-302b-3p
- hsa-miR-335-5p
- hsa-miR-372-3p
- hsa-miR-590-5p
- hsa-miR-92a-3p
- hsa-miR-93-5p
